# Fanconi anemia complementation group D1

Organism: Xenopus tropicalis
Source: Alliance of Genome Resources disease annotations
Evidence codes: IEA electronic annotation

A Fanconi anemia that has material basis in homozygous or compound heterozygous mutation in the BRCA2 gene on chromosome 13q13.

Associated genes (1):
- brca2 (BRCA2, DNA repair associated): implicated via orthology, IEA based on BRCA2 (Hsa), Brca2 (Mmu)

Identifier: DOID:0111089
Synonyms: FAD1; FANCD1
Parent terms: is a autosomal recessive disease; is a Fanconi anemia
